Phenotype: abnormal behavioral response to addictive substance
Species: Rattus norvegicus
Database: Rat Genome Database, Mammalian Phenotype annotations
Description: any anomaly in the behavioral response induced by an addictive substance, such as induced hyperactivity or stereotypic behavior
Identifier: MP:0009748
Synonyms: abnormal behavioural response to addictive substance
Parent terms: is a abnormal behavioral response to xenobiotic
Child terms with annotated genes: enhanced behavioral response to addictive substance (3); impaired behavioral response to addictive substance (1); abnormal behavioral withdrawal response (1); abnormal behavioral response to amphetamine (2); abnormal behavioral response to cocaine (3); abnormal behavioral response to morphine (2); abnormal behavioral response to nicotine (3)

Genes whose perturbation gives this phenotype (1):
- Grm2 (glutamate metabotropic receptor 2): PMID:30283001

Further genes annotated to more specific terms (7):
Adgrl3 Chrna5 Slc6a4 Oprl1 Ghsr Nr4a1 Arc
